Organism: Homo sapiens
Source: Gene Ontology annotations
Aspect: cellular component
Evidence codes: IBA biological aspect of ancestor; IEA electronic annotation

Genes annotated directly (1):
- AP3D1 (adaptor related protein complex 3 subunit delta 1): is active in, IBA; IEA

Genes annotated directly: is active in, IEA (6):
- EEA1
- PIK3C3 (phosphatidylinositol 3-kinase catalytic subunit type 3)
- RAB11A (RAB11A, member RAS oncogene family)
- RABGEF1 (RAB guanine nucleotide exchange factor 1)
- SNX4 (sorting nexin 4)
- VAC14 (VAC14 component of PIKFYVE complex)

Further genes annotated to more specific terms (2):
- VAMP4 (vesicle associated membrane protein 4)
- VTI1B (vesicle transport through interaction with t-SNAREs 1B)

GO term: presynaptic endosome
An endosome present in the presynapse that fuses with endocytic vesicles arising in the presynaptic endocytic zone. This organelle is believed to be involved in regeneration of synaptic vesicles.
Identifier: GO:0098830
Parent terms: is a endosome; part of presynapse
Child terms with annotated genes: presynaptic endosome membrane (2)
